Organism: Mus musculus
Source: Mouse Genome Informatics, Mammalian Phenotype annotations of single-gene genotypes

Genes whose perturbation gives this phenotype (12):
- Mitf (melanogenesis associated transcription factor): Mitf<Mi>/Mitf<Mi> PMID:4963367
- Loxl1 (lysyl oxidase-like 1): Loxl1<tm1Tili>/Loxl1<tm1Tili> PMID:24425853
- Arih1 (ariadne RBR E3 ubiquitin protein ligase 1): ari/ari PMID:21769484
- Adamts10 (ADAM metallopeptidase with thrombospondin type 1 motif 10): Adamts10<em1Cbal>/Adamts10<em1Cbal> PMID:30060141
- Lmx1b (LIM homeobox transcription factor 1 beta): Lmx1b<tm1Rjo>/Lmx1b<tm1Rjo> PMID:10660670
- Col18a1 (collagen, type XVIII, alpha 1): Col18a1<tm1Hms>/Col18a1<tm1Hms> PMID:12766032
- Mp (micropinna microphthalmia): Mp/Mp<+> PMID:24348270; Mp/Mp PMID:24348270
- Mab21l1 (mab-21-like 1): Mab21l1<em1Drf>/Mab21l1<em1Drf> PMID:36413568
- Atf4 (activating transcription factor 4): Atf4<tm1Jml>/Atf4<tm1Jml> PMID:10885750
- Spns2 (SPNS lysolipid transporter 2, sphingosine-1-phosphate): Spns2<tm1a(KOMP)Wtsi>/Spns2<tm1a(KOMP)Wtsi> PMID:24652767
- Foxe3 (forkhead box E3): Foxe3<dyl>/Foxe3<dyl> PMID:17064680; Foxe3<tm1Pca>/Foxe3<tm1Pca> PMID:17064680
- Gas1 (growth arrest specific 1): Gas1<tm1Fan>/Gas1<tm1Fan> PMID:11456441

Further genes annotated to more specific terms (15):
Nectin3 Nectin1 Pxdn Gpr143 Lgr4 Foxf2 Foxc1 Slc24a5 Lyst Frem2 Cpap Tim Col2a1 Hps1 Otx1

Phenotype: abnormal ciliary body morphology
any structural anomaly of the thickened portion of the vascular tunic, which lies between the choroid and the iris, and is made up of the ciliary muscle and the ciliary processes; the processes radiate from the ciliary muscle and give attachments to ligaments supporting the lens of the eye
Identifier: MP:0005099
Synonyms: ciliary body abnormalities
Parent terms: is a abnormal anterior uvea morphology
Child terms with annotated genes: abnormal ciliary body pigmentation (4); absent ciliary body (3); ciliary body hypoplasia (7); abnormal ciliary muscle morphology (1); abnormal ciliary process morphology (9); abnormal ciliary epithelium morphology (2)
